Organism: Mus musculus
Source: MSigDB 2026.2.Mm, GO cellular component

Members (75):
Enc1, Klhl17, Glmn, Kctd2, Elob, Klhl3, Spop, Klhl23, Lztr1, Kbtbd6, Klhl22, Klhl15, Spopfm3, Rhobtb2, Tdpoz8, Tdpoz5, Spopfm2, Ivns1abp, Kctd10, Klhl41, Rbx1, Klhl30, Kbtbd13, Ccin, Pef1,
Depdc5, Zswim8, Katna1, Klhl11, Keap1, Klhl38, Tdpoz2, Ipp, Arih1, Klhl36, Klhl25, Gan, Klhl7, Kctd17, Tnfaip1, Klhl10, Klhl20, Tdpoz4, Klhl35, Klhl42, Klhl26, Klhl4, Klhl29, Kbtbd7, Kbtbd8,
Cul3, Klhl18, Klhl8, Klhl32, Klhl21, Armc5, Klhl1, Tdpoz1, Klhl6, Klhl40, Klhl9, Kbtbd12, Spopl, Klhl28, Kbtbd3, Klhl13, Kctd13, Kbtbd2, Kctd5, Tdpoz3, Klhl2, Klhl12, Klhl24, Pdcd6, Elobl

Gene set: GOCC_CUL3_RING_UBIQUITIN_LIGASE_COMPLEX
Cul3-RING ubiquitin ligase complex
Exact source: GO:0031463
